Gene list: hsa-miR-4677-5p
Species: Homo sapiens
Database: Harmonizome dataset TargetScan Predicted Nonconserved microRNA Targets
Link: http://www.targetscan.org/cgi-bin/targetscan/vert_70/targetscan.cgi?mirg=hsa-miR-4677-5p
Set type: microRNA
Association: target gene-microRNA associations predicted using nonconserved miRNA seed sequences
Measurement: association by computational motif search

Genes (501):
ZNF280D, HOXB9, PCDHAC1, METTL21C, ABRACL, IFT70B, SOX14, NHEJ1, ZMAT4, IQCH, NEMP1, CYS1, ESM1, PRIM2, C15orf61, DIPK1A, PDE8A, PIBF1, ARRB1, ERCC6L2, ZC3H10, TIMM8B, PDE4A, DRC8, CARNMT1,
PAICS, HPDL, DHFR, MAT2B, GCSAM, ZNF277, KALRN, TTN, PHLPP1, PCYOX1, SAMD8, MITF, MED13, TMEM26, ARMH4, SLC22A5, NOVA1, SLC25A21, TP53BP2, SNX16, PCP4, ZNF568, ARHGEF26, RAB39A, SPACA1,
PRDM16, ZFYVE28, SKP1, PLEKHA3, KRTAP24-1, ATP10D, RAB33B, IP6K3, HUS1, APRG1, FRYL, GAPT, FYB2, NELFCD, MYO18B, GFM2, AVPR1A, CLEC9A, STT3A, PPP3CC, UCHL5, CYP1A1, CCDC80, SLC2A2, CNOT11,
MAP4K3, RPN2, CAST, ANKRD13B, IL1RAP, PIP4P2, CYP4Z1, KCNJ18, FRRS1L, PLSCR1, SECISBP2L, NTM, EIF3J, MYDGF, HOMEZ, PADI2, NLGN1, MB21D2, FAM153B, MYBL1, NSD3, CATSPER2, ALCAM, PHF20L1, TCAIM,
DAAM1, DOCK9, LAMC2, SLC66A1LP, NPY5R, FAM91A1, PALM2AKAP2, LMAN2, TMEM212, CRISP3, AKAP19, PARP15, COL4A3, SOX7, ACKR2, PDZD8, MCTP1, BTBD7, DIRAS3, PBRM1, SOCS6, TXNDC17, TSHZ3, FBXO22, PFKFB2,
SMCHD1, SH3BP4, INTS6L, TENM2, CUBN, GNAO1, NALCN, TSTD1, CBR4, SENP6, THEMIS, EDIL3, CRACD, RNF126, CCDC73, GAGE1, SH3GLB1, TMBIM4, PPP2R1B, KPNA3, ALG10, IFT70A, MYOCD, MRPS14, MSI2,
DDX18, PATE1, CECR2, SREK1IP1, GABRA1, PLRG1, PAPPA2, MFSD8, MBP, COQ5, FHL5, AIRIM, STARD9, AASDHPPT, SPTSSA, H6PD, SLC10A7, STX12, POGK, GRM3, VAPA, ITIH5, PSAT1, PANX1, STARD13,
ALG10B, CHML, PTH2R, SUZ12, ATG4C, PTGS1, KLF3, CARF, PTK2, TTC3, NOL8, ZBTB38, NEUROG2, TBX21, NUP62, PNMA8A, INHBA, SLC16A12, PPARGC1A, BTC, CD58, COL6A6, RBM48, MATR3, POU2F2,
EHBP1, CCT6B, TMPRSS11A, HNRNPA0, OPA1, CLDN16, TMOD2, HYLS1, NAALADL2, TXNL4B, COMMD8, ENDOD1, DMRT2, ATP10A, KIF14, LYRM7, GPLD1, SERF1B, PIP5K1C, ZNF708, TRPC6, SAA2, ADSS2, ZCCHC9, HEATR5A,
GFPT2, SERF1A, HELLS, KERA, ZDHHC2, CSNK1A1, GTF2E2, CEBPB, ZNF549, ZNF543, MAP3K7, PAK2, ZFC3H1, GINS4, CCSER1, CEP170, NKIRAS1, FKBP14, NDUFB6, PDHA1, POTEA, NUDCD2, GNG11, C1orf53, COL1A2,
FIBIN, CHRM5, RHOQ, RNF103, RSRC1, ILDR2, HERC1, ATE1, ANKS3, RLIG1, MBNL1, PRKDC, HMCN1, SPATA4, STOML3, IP6K2, CTSL, DDHD1, ACSM2B, POLR1G, MSMO1, TNIK, SIGLEC15, BZW1, CT62,
ATP6V1G1, RIDA, TCOF1, TTC39B, TRIM61, MYO5B, RGS1, ZNF480, TRIQK, AMOTL1, TSLIG3B, VMA21, ATPAF1, YAF2, DENND1B, CARTPT, SRFBP1, ZNF430, APOBEC1, C1orf141, SCN2A, DBNL, ASB3, MGA, FAM89A,
SEMA3D, LPGAT1, BHLHE41, PRR27, TRMT10A, KCNV1, ITGA8, ASF1A, GOLGA6L9, ANKRD37, SIK3, CCDC126, AFG3L2, DNAJC21, SYDE2, ICE2, TECRL, NFKBIZ, ZNF474, LRRC31, CD68, ETV7, MAP1B, ADAM9, SLC17A4,
DTNBP1, NSG1, STAMBP, PKHD1, ERICH4, FAM114A1, CYBRD1, FUBP1, TAF7L, TMX3, MOSPD1, MAP3K13, APLN, MTRF1, C5orf24, STRBP, HNF4A, F2RL2, IFI44L, LARP4, FAM149B1, AGO4, RFX7, NHSL1, PLA2R1,
SC5D, NRXN1, WDR43, UBL3, MLLT3, TMPRSS3, SPO11, TCEAL6, ACSL1, CLASP1, RUNX2, GSAP, ZNF300, TPBG, COL11A1, NOB1, ENOPH1, PKIB, NSG2, SLCO1C1, MZT1, DIS3, ZBTB21, RGS7BP, CEP135,
PACRGL, AHCYL1, NXT2, DAPP1, NOG, TRMT6, ZNF449, BHLHE22, SRP9, STXBP3, NAPEPLD, PRRC1, STX16, TAB2, STON1, RAB38, KDR, TMEM263, OTULIN, TSPAN2, CEACAM6, ZNF257, C1QTNF3, SLC11A2, PPIL2,
TIPE3, MRTFB, SLC36A4, HECTD1, YRDC, GJB7, NDST3, CLLU1, FBXO47, XDH, BIVM, ANGPTL2, HM13, SRP19, SLBP, EML6, LINC02909, CALB1, ASAH2B, CBX3, C14orf39, KIF23, MXRA7, EZH2, CARINH,
ASAH2, JPH3, GET1, ORMDL1, FLG2, ATG2B, SNAI2, TSPYL1, IDH3B, TMEM167A, FMNL3, ITGA7, LYNX1, TMEM53, GABRA3, OGN, CXCL2, LCOR, GEMIN8, RIOX2, MYRIP, ADCYAP1, GOLIM4, KCNA3, UFL1,
CAT, TMPRSS11D, DYNC2I1, ERBB2, CRACDL, CD164, MBL2, CMAS, CTH, ARL6, RAPGEF6, RNF180, POLR2D, UNC80, CCDC69, ZMAT1, TEFM, CSN3, MGAM, KIF1C, GPR173, EID3, NARS1, EPPIN-WFDC6, GTF2F2,
NEMP2, KCNJ12, MAPK10, RUFY3, KIAA0040, TPI1, TRMT5, LGR4, SLC35B4, POC1B, TBX15, RPL36, TRIP13, ADCY8, LCORL, SIRAL2, COMMD10, CDH1, TMEM25, KCNK13, RAD54B, ZBTB10, TMTC3, BKGD, CNR1,
ASB14
